Set: PMC5033604-elife-17171-fig7-data3.xlsx-Up-regulated In NS-ZB20KO-Figure 7-Source Data 3 Proteins Were Upregulated In The NS-ZB20KO Mice
Species: Homo sapiens
Database: Enrichr library Rummagene signatures
Study: PMC5033604
Set type: gene sets mined from supplementary tables of open-access papers
Resource: https://rummagene.com/

Labelled up (91):
- SLC9A1 (solute carrier family 9 member A1)
- BANF1 (barrier to autointegration nuclear assembly factor 1)
- ATE1 (arginyltransferase 1)
- DENND4A (DENN domain containing 4A)
- PPP3CB (protein phosphatase 3 catalytic subunit beta)
- ORM1 (orosomucoid 1)
- SH3GL3 (SH3 domain containing GRB2 like 3, endophilin A3)
- THNSL1 (threonine synthase like 1)
- GGT7 (gamma-glutamyltransferase 7)
- KRT6B (keratin 6B)
- YLPM1 (YLP motif containing 1)
- ATP5F1E (ATP synthase F1 subunit epsilon)
- FUBP1 (far upstream element binding protein 1)
- KRT6A (keratin 6A)
- MFSD6 (major facilitator superfamily domain containing 6)
- DDTL (D-dopachrome tautomerase like)
- PFDN2 (prefoldin subunit 2)
- PCK2 (phosphoenolpyruvate carboxykinase 2, mitochondrial)
- DDT (D-dopachrome tautomerase)
- AHCTF1 (AT-hook containing transcription factor 1)
- DNAJC16 (DnaJ heat shock protein family (Hsp40) member C16)
- UBAP2L (ubiquitin associated protein 2 like)
- FABP7 (fatty acid binding protein 7)
- ERP44 (endoplasmic reticulum protein 44)
- H1-4 (H1.4 linker histone, cluster member)
- ALB (albumin)
- NDUFS7 (NADH:ubiquinone oxidoreductase core subunit S7)
- SQSTM1 (sequestosome 1)
- H1-0 (H1.0 linker histone)
- EEF1A1P5 (eukaryotic translation elongation factor 1 alpha 1 pseudogene 5)
- PURB (purine rich element binding protein B)
- ALDH1L1 (aldehyde dehydrogenase 1 family member L1)
- NADK2 (NAD kinase 2, mitochondrial)
- TCEAL3 (transcription elongation factor A like 3)
- TSPAN7 (tetraspanin 7)
- CD47 (CD47 molecule)
- KRT1 (keratin 1)
- JPT1 (Jupiter microtubule associated homolog 1)
- CETN2 (centrin 2)
- KRT9 (keratin 9)
- MRRF (mitochondrial ribosome recycling factor)
- SLC12A6 (solute carrier family 12 member 6)
- KRT10 (keratin 10)
- SFXN1 (sideroflexin 1)
- KRT6C (keratin 6C)
- STXBP5L (syntaxin binding protein 5L)
- VTI1B (vesicle transport through interaction with t-SNAREs 1B)
- KBTBD11 (kelch repeat and BTB domain containing 11)
- UQCRHL (ubiquinol-cytochrome c reductase hinge protein like)
- TCEAL5 (transcription elongation factor A like 5)
- SPEG (striated muscle enriched protein kinase)
- EEF1B2 (eukaryotic translation elongation factor 1 beta 2)
- CDC50A (cell division cycle 50 P4-ATPase accessory subunit A)
- DDX19A (DEAD-box helicase 19A)
- HDGFL3 (HDGF like 3)
- SEC22B (SEC22 homolog B, vesicle trafficking protein)
- CEP170B (centrosomal protein 170B)
- RAB5C (RAB5C, member RAS oncogene family)
- SYAP1 (synapse associated protein 1)
- TUBB2B (tubulin beta 2B class IIb)
- RAB4B (RAB4B, member RAS oncogene family)
- UQCRH (ubiquinol-cytochrome c reductase hinge protein)
- CKM (creatine kinase, M-type)
- COPS9 (COP9 signalosome subunit 9)
- ATP5F1EP2 (ATP synthase F1 subunit epsilon pseudogene 2)
- LY6H (lymphocyte antigen 6 family member H)
- CLIC1 (CLIC family member 1)
- TSR2 (TSR2 ribosome maturation factor)
- NDUFS5 (NADH:ubiquinone oxidoreductase subunit S5)
- CTNND2 (catenin delta 2)
- STXBP1 (syntaxin binding protein 1)
- PCSK1N (proprotein convertase subtilisin/kexin type 1 inhibitor)
- SGSM1 (small G protein signaling modulator 1)
- KIF3B (kinesin family member 3B)
- KRT76 (keratin 76)
- HNRNPH2 (heterogeneous nuclear ribonucleoprotein H2)
- ORM2 (orosomucoid 2)
- TCERG1 (transcription elongation regulator 1)
- C2CD2L (C2CD2 like)
- TPP1 (tripeptidyl peptidase 1)
- PLA2G1B (phospholipase A2 group IB)
- NAP1L4 (nucleosome assembly protein 1 like 4)
- TUBB2A (tubulin beta 2A class IIa)
- SPR (sepiapterin reductase)
- EEF1A1 (eukaryotic translation elongation factor 1 alpha 1)
- SIK3 (SIK family kinase 3)
- AMER2 (APC membrane recruitment protein 2)
- VPS26B (VPS26 retromer complex component B)
- SLC25A23 (solute carrier family 25 member 23)
- PCDH1 (protocadherin 1)
- UGGT1 (UDP-glucose glycoprotein glucosyltransferase 1)
